# ribosome

Organism: Xenopus laevis
Source: Gene Ontology annotations
Aspect: cellular component
Evidence codes: IEA electronic annotation; ISS sequence or structural similarity

An intracellular organelle, about 200 A in diameter, consisting of RNA and protein. It is the site of protein biosynthesis resulting from translation of messenger RNA (mRNA). It consists of two subunits, one large and one small, each containing only protein and RNA. Both the ribosome and its subunits are characterized by their sedimentation coefficients, expressed in Svedberg units (symbol: S). Hence, the prokaryotic ribosome (70S) comprises a large (50S) subunit and a small (30S) subunit, while the eukaryotic ribosome (80S) comprises a large (60S) subunit and a small (40S) subunit. Two sites on the ribosomal large subunit are involved in translation, namely the aminoacyl site (A site) and peptidyl site (P site). Ribosomes from prokaryotes, eukaryotes, mitochondria, and chloroplasts have characteristically distinct ribosomal proteins.

Genes annotated directly (2):
- hspa14.L (heat shock protein family A (Hsp70) member 14 L homeolog): colocalizes with, ISS
- hspa14.S (heat shock protein family A (Hsp70) member 14 S homeolog): colocalizes with, ISS

Genes annotated directly: located in, IEA (160):
mrps6.S, mrpl12.L, rpl22l1.L, mrpl11.S, rpl35a.S, rpl8.S, mrpl27.L, mrpl23.S, mrpl17.S, mrpl3.S, mrpl37.L, rps26.S, mrpl21.L, rps13.S, mrps18a.L, rps15.L, rpl12.L, rps13.L, rpl10.L, rps12.L, rps3a.L, rpl26l1.L, rps18.S, rpl18.L, rpl38.L,
rpl4.L, rps23.S, rpl6.L, rpl19.S, mrps18b.S, rpl26l1.S, mrps9.L, mrpl18.L, rpl3l.L, rps7.S, mrps14.S, rpl32.L, rps17.L, rpl27a.L, rpl11.L, rpl39.S, rpl13a.S, rpl23a.L, rps2.L, rpl27.S, rpsa.L, rps27.S, mrpl9.S, rpl29.S, mrpl2.L,
rps3a.S, mrpl11.L, rpl3.L, mrps30.S, mrpl16.S, mrps21.L, rps27a.S, rpl35.S, rpl18a.S, rps11.L, rpl22.S, rps24.L, rpl8.L, rplp1.L, rpl10.S, rpl5.L, mrpl33.L, rpl27.L, rps15.S, rpl37a.L, mrpl4.L, rpl15.S, rps8.S, mrps5.L, rps4x.L,
mrps17.L, rpl18.S, rpl5.S, rpl22.L, rps20.L, rpl11.S, rpl21.L, mrps2.L, rps27l.S, mrps21.S, rps6.L, rps8.L, rps20.S, rpl36.L, rpl23.L, rpsa.S, mrps18c.S, rpl12.S, mrpl3.L, rps29.S, rpl9.L, rpl29.L, rpl18a.L, rps16.S, rpl27a.S,
mrpl14.L, rpl34.S, rpl34.L, rpl36a.L, rpl19.L, rps19.L, rpl35.L, rps7.L, rpl28.L, mrps11.L, rps28.L, mrpl19.S, rpl4.S, mrps16.L, rplp2.L, rpl31.S, mrps12.S, rpl17.S, mrps18c.L, mrps12.L, rps15a.S, mrpl13.S, rps14.L, rpl13a.L, rps4x.S,
rps19.S, rpl17.L, rpl6.S, rpl32.S, mrpl35.L, rpl38.S, rps26.L, rpl37.L, rps12.S, rps21.S, mrpl20.L, rpl37.S, rps16.L, mrpl24.L, mrps15.L, rpl23a.S, mrps2.S, rps21.L, rpl15.L, fau.S, mrps18b.L, rps27l.L, rpl3.S, mrps30.L, rps2.S,
rpl14.S, rps6.S, uba52.S, rpl13.S, mrpl49.L, rpl28.S, rplp2.S, rplp2l.S, fau.L, rps27a.L

Further genes annotated to more specific terms (39):
rpl30.L rps25.L rpl10a.S mrpl52.L mrpl41.S mrpl45.L mrps24.S chchd1.L rpl7a.S rnf10.S mrpl32.S rps9.S mrps31.L mrps27.L mrpl55.L mrpl30.S mrps7.L rps10.S rps10.L rps5.S mrpl32.L mrpl41.L mrpl28.L rps5.L mrpl57.S
mrpl52.S rps3.S rpl7.L mrpl15.L mrpl48.S mrpl47.L rpl7.S mrpl51.L rps3.L rpl30.S mrps31.S rpl7a.L mrpl40.S mrps26.L

Identifier: GO:0005840
Parent terms: is a intracellular membraneless organelle
Child terms with annotated genes: organellar ribosome (35); cytosolic ribosome (65); ribosomal subunit (104)
